GO term: heparosan-N-sulfate-glucuronate 5-epimerase activity
Species: Canis lupus familiaris
Database: Gene Ontology annotations
Description: Catalysis of the reaction: (heparosan-N-sulfate)(n) = (heparan-N-sulfate)(n). Converts D-glucosyluronate residues to L-iduronate residues.
Identifier: GO:0047464
Synonyms: heparosan-N-sulphate-glucuronate 5-epimerase activity
Parent terms: is a racemase and epimerase activity, acting on carbohydrates and derivatives
Aspect: molecular function
Evidence codes: IEA electronic annotation

Genes annotated directly (1):
- GLCE (glucuronic acid epimerase): enables, IEA
